colorectal adenocarcinoma
Caenorhabditis elegans, Alliance of Genome Resources disease annotations

A colorectal carcinoma that derives from epithelial cells of glandular origin.

Identifier: DOID:0050861
Synonyms: ADENOCARCINOMA OF THE LARGE INTESTINE
Parent terms: is a colorectal carcinoma; is a adenocarcinoma
Child terms with annotated genes: rectum adenocarcinoma (7); colon adenocarcinoma (54)
Evidence codes: IEA electronic annotation

Associated genes (57):
- ver-3 (Tyrosine-protein kinase receptor ver-3): implicated via orthology, IEA based on KDR (Hsa)
- mes-2 (Histone-lysine N-methyltransferase mes-2): implicated via orthology, IEA based on EZH2 (Hsa)
- gst-10 (Glutathione S-transferase P 10;glutathione transferase): implicated via orthology, IEA based on GSTM1 (Hsa)
- gpx-2 (Glutathione peroxidase;Glutathione peroxidase 2): implicated via orthology, IEA based on GPX4 (Hsa)
- lin-45 (Raf homolog serine/threonine-protein kinase): marker via orthology, IEA based on RAF1 (Hsa) | implicated via orthology, IEA based on BRAF (Hsa)
- pgp-3 (Multidrug resistance protein pgp-3): implicated via orthology, IEA based on ABCB1 (Hsa); IEA based on Abcb1b (Rno)
- aat-3 (Large neutral amino acids transporter small subunit 1): marker via orthology, IEA based on SLC7A5 (Hsa)
- pgp-6 (P-GlycoProtein related): implicated via orthology, IEA based on ABCB1 (Hsa); IEA based on Abcb1b (Rno)
- mpk-1 (Mitogen-activated protein kinase mpk-1): implicated via orthology, IEA based on MAPK1 (Hsa), MAPK3 (Hsa)
- egl-15 (Myoblast growth factor receptor egl-15;receptor protein-tyrosine kinase): implicated via orthology, IEA based on FGFR2 (Hsa)
- pgp-2 (ABC-type xenobiotic transporter): implicated via orthology, IEA based on ABCB1 (Hsa); IEA based on Abcb1b (Rno)
- snfc-5 (SWI/SNF Subunit INI1 DNA binding domain-containing protein): marker via orthology, IEA based on SMARCB1 (Hsa)
- gpx-1 (Glutathione peroxidase 1): implicated via orthology, IEA based on GPX4 (Hsa)
- aat-2 (Amino Acid Transporter): marker via orthology, IEA based on SLC7A5 (Hsa)
- pgp-12 (P-GlycoProtein related): implicated via orthology, IEA based on ABCB1 (Hsa); IEA based on Abcb1b (Rno)
- pgp-14 (P-glycoprotein 14): implicated via orthology, IEA based on ABCB1 (Hsa); IEA based on Abcb1b (Rno)
- rgs-10 (Regulator of G-protein signaling rgs-10): implicated via orthology, IEA based on RGS5 (Hsa)
- egl-2 (Potassium voltage-gated channel protein eag): implicated via orthology, IEA based on KCNH1 (Hsa)
- tpst-1 (Protein-tyrosine sulfotransferase A): implicated via orthology, IEA based on TPST1 (Hsa)
- ver-4 (Tyrosine-protein kinase receptor ver-4): implicated via orthology, IEA based on KDR (Hsa)
- pgp-1 (Multidrug resistance protein pgp-1): implicated via orthology, IEA based on Abcb1b (Rno); IEA based on ABCB1 (Hsa)
- pgp-9 (P-GlycoProtein related): implicated via orthology, IEA based on ABCB1 (Hsa); IEA based on Abcb1b (Rno)
- F53H4.6 (DNA repair and recombination protein RAD54-like): marker via orthology, IEA based on ERCC6 (Hsa)
- rnst-2 (Ribonuclease T2 protein rnst-2): implicated via orthology, IEA based on RNASET2 (Hsa)
- jun-1 (BZIP domain-containing protein;Transcription factor jun-1): marker via orthology, IEA based on JUN (Hsa), JUNB (Hsa)
- pgp-7 (P-GlycoProtein related): implicated via orthology, IEA based on Abcb1b (Rno); IEA based on ABCB1 (Hsa)
- jnk-1 (Stress-activated protein kinase jnk-1): marker via orthology, IEA based on MAPK8 (Hsa)
- pgp-8 (P-GlycoProtein related): implicated via orthology, IEA based on Abcb1b (Rno); IEA based on ABCB1 (Hsa)
- ced-9 (Apoptosis regulator ced-9): marker via orthology, IEA based on BCL2L2 (Hsa); IEA based on BCL2L1 (Hsa)
- let-23 (Receptor tyrosine-protein kinase let-23;receptor protein-tyrosine kinase): marker via orthology, IEA based on ERBB3 (Hsa)
- csb-1 (DNA repair and recombination protein RAD54-like): marker via orthology, IEA based on ERCC6 (Hsa)
- ymel-1 (ATP-dependent zinc metalloprotease YME1 homolog): implicated via orthology, IEA based on YME1 (Sce)
- arx-4 (putative actin-related protein 2/3 complex subunit 2): marker via orthology, IEA based on ARPC2 (Hsa)
- cah-5 (Putative carbonic anhydrase 5): marker via orthology, IEA based on CA12 (Hsa)
- gsk-3 (Glycogen synthase kinase-3): marker via orthology, IEA based on GSK3B (Hsa)
- ver-1 (Protein ver-1): implicated via orthology, IEA based on KDR (Hsa)
- gpx-6 (Glutathione peroxidase): implicated via orthology, IEA based on GPX4 (Hsa)
- rict-1 (RICTOR_N domain-containing protein;Rapamycin-insensitive companion of mTOR domain-containing protein): marker via orthology, IEA based on RICTOR (Hsa)
- sam-4 (BLOC-1-related complex subunit 5): implicated via orthology, IEA based on BORCS5 (Hsa)
- gpx-7 (Glutathione peroxidase): implicated via orthology, IEA based on GPX4 (Hsa)
- pgp-4 (P-GlycoProtein related): implicated via orthology, IEA based on Abcb1b (Rno); IEA based on ABCB1 (Hsa)
- aat-1 (Large neutral amino acids transporter small subunit 1): marker via orthology, IEA based on SLC7A5 (Hsa)
- F59F5.3 (Protein kinase domain-containing protein): implicated via orthology, IEA based on FLT3 (Hsa)
- pgp-5 (P-GlycoProtein related): implicated via orthology, IEA based on Abcb1b (Rno); IEA based on ABCB1 (Hsa)
- C34E10.10 (rRNA-processing protein UTP23 homolog): implicated via orthology, IEA based on UTP23 (Hsa)
- cyp-44A1 (putative cytochrome P450 CYP44): implicated via orthology, IEA based on CYP24A1 (Hsa)
- rnt-1 (Runt-related transcription factor rnt-1): marker via orthology, IEA based on RUNX1 (Hsa)
- mnr-1 (Menorin): implicated via orthology, IEA based on FAM151A (Hsa)
- kpc-1 (Furin-like protease kpc-1): implicated via orthology, IEA based on PCSK4 (Hsa)
- elt-1 (GATA-type domain-containing protein;Transcription factor elt-1): implicated via orthology, IEA based on GATA6 (Hsa)
- ceh-2 (Homeobox protein ceh-2): marker via orthology, IEA based on EMX2 (Hsa)
- tyms-1 (Thymidylate synthase): marker via orthology, IEA based on Tyms (Rno)
- tpst-2 (Putative protein-tyrosine sulfotransferase): implicated via orthology, IEA based on TPST1 (Hsa)
- F59E12.1 (Bromo domain-containing protein): marker via orthology, IEA based on Brd8 (Rno)
- gst-23 (Glutathione S-transferase): implicated via orthology, IEA based on GSTM1 (Hsa)
- sta-1 (Signal transducer and activator of transcription 1): marker via orthology, IEA based on STAT5B (Hsa) | implicated via orthology, IEA based on STAT5B (Hsa)
- rgs-9 (Regulator of G-protein signaling rgs-9): implicated via orthology, IEA based on RGS5 (Hsa)

Further genes annotated to more specific terms (42):
aap-1, abhd-5.1, abhd-5.2, age-1, agt-1, apr-1, C02D5.4, C53B4.3, chd-3, eef-2, F56A4.3, F56A4.4, fecl-1, gst-1, gst-25, gst-41, gst-44, gstk-1, gstk-2, gsto-1, gsto-2, gsto-3, hmg-1.2, hmp-2, jmjd-3.2,
K03B8.6, let-418, lid-1, mek-1, mix-1, nex-2, pfas-1, pha-4, rac-2, rsp-1, rsp-2, src-1, src-2, ubr-5, utx-1, Y45G12C.3, zmp-5
